Factor: REST (RE1 silencing transcription factor)
Organism: Homo sapiens
Source: ChIP-Atlas target genes
Method: ChIP-seq peaks within 1 kb of the transcription start site, averaged over public experiments; at most 1,000 genes are listed

Genes ranked by mean peak score (1000):
HTR5A, XKR7, CYB5R4, SLC39A3, IQSEC3, SNAP25, GLRA1, SCAMP5, CPLX2, HES3, S100A8, GPR158, CPNE4, BARHL1, CHGB, CCDC92B, SRRM3, GDAP1, OGDHL, CELSR3, HTR1A, MARCHF4, TPH2, MAPK8IP2, SVOP,
PDE1C, VWC2L, PGBD5, PTPRN, EPHA10, RAB37, AP3B2, CHRNB2, TMEM181, HPCA, SST, CTXN2, ANK1, DNAJC6, LHFPL5, SEZ6L2, ASPHD1, CHRM4, SCG2, TSEN54, CASKIN2, YIF1A, CRH, SYNJ1, RUNDC3A,
NPPB, PAQR4, GJA10, VGF, SYT5, SYT14, STMN3, INSM2, SCG3, GPR6, NPDC1, NSG2, GRM1, NPAS4, CDH23, CLVS1, ADCYAP1, UNC80, NRSN1, BSX, XKR4, CEP15, CELF6, PCSK1, KCNH6,
MARCHF11, HS3ST2, DRD2, RPH3A, SLC6A5, CHGA, ANKRD34C, SCHIP1, TMEM198, CHPF, BICDL1, SEZ6, SLC8A2, CPNE9, SCGN, L1CAM, UNC13A, ECSIT, GPR78, DISP2, GDAP1L1, NEUROD4, TRPC7, OPRM1, DAXX,
KCNK12, SLITRK1, ATP6V1B2, CKMT1A, MANEAL, SCRT2, CKMT1B, COL5A3, RTN2, CACNG3, DRD3, TRIM67, MMP24, MAPK8IP1, ZNF579, TRAF1, FAM237A, GABRG2, NMS, KCNB1, DNMT3A, SCN2A, KCNH4, PDE4C, GLRA3,
PLCH2, SLC17A6, SH2B2, HCN3, BSN, TRPM3, FBLL1, GRIA2, STXBP5L, GSX1, SCRT1, TMEM121B, ACTL6B, SPIRE2, DPP10, HHATL, CACNG2, OLFM3, RAB39A, RXFP3, CA10, CALB1, SCN3B, BDNF, ACSL6,
OR1E2, PHYHIPL, PRUNE2, PSD, FBXL15, NYAP2, PRMT8, CELF3, CABP1, CADPS, CPLX3, CELF4, SEC14L5, GNG4, CNTNAP5, DNER, LRIT2, SYNDIG1L, KCNC1, GRM2, SYP, CARMIL3, SPTBN4, OR1E1, TTC9B,
SLC25A13, CPLX1, SYN1, DIABLO, HRH3, CNGA3, FAM163B, RAB3C, SMPD3, NXPH1, MAD2L1BP, SLC35F1, SRRM4, PPFIA3, VIP, KCNS2, ANKHD1-EIF4EBP3, ANKHD1, C19orf73, TMEM145, TMEM179, TNR, SLC12A5, PUS3, DDX25,
PEX5L, VSX1, AKAIN1, SYT4, CRMP1, DAPK3, PRLHR, CHST8, DISP3, PLA2G4C, NTSR2, TMEM43, CHCHD4, RIMS2, UNC79, FSTL5, TIGD3, GUCY1A2, RBM45, ATL1, GRIN1, MYO1A, KCNC2, RIMKLA, IPO13,
DUT, RELL2, SLC35F4, CACNA1B, EXOSC3, LRRC24, AMER3, OTOA, TAOK1, FAM107A, LHX3, ANKRD13B, PDE4D, KCNH8, HMGN2, GPS2, TRIM9, ATP6V0A1, OR2Z1, REST, PPM1E, GOLGA7B, B9D1, MAPK7, NEFM,
PDE6D, GLRA2, FGF18, PHF14, PTPRN2, QSOX2, RIC3, GABRD, PLBD2, CNRIP1, GABRA1, RNF213, AGPAT5, LRP11, CARTPT, SEC11C, HES1, RNF13, NRXN1, UCN, BEX1, MPHOSPH10, MCEE, DENR, ZCCHC14,
HNRNPH3, NR6A1, ELAVL3, PBLD, SF1, PCSK2, C2CD4A, CDK12, ERCC6L2, ASXL1, NALF2, TMEM178B, PTPRR, KCNK3, SCAP, QRICH1, TMEM196, ANXA5, RPS11, PRDX1, PPP4R3B, NABP2, PARD6A, CDC25B, CENPB,
ACD, KCNIP2, TUT1, BTBD10, RPL12, LRSAM1, C6orf47, GABARAPL2, LUC7L2, ARF3, MAP2K2, FGF12, WDR17, MTRNR2L2, DDX39B, FRMPD4, ZBTB32, TMEM209, STXBP4, COX11, ZNF79, NELL2, TUBGCP5, LAMP1, TAOK3,
ABCB6, SLC25A11, RNF167, ELOVL2, PCLO, CHAF1A, PPME1, C2CD3, PTPN4, MAPK14, ANKFY1, CDK5R1, TIPIN, LRP2BP, ANKRD37, SLC35G2, ZSWIM8, CDC5L, STON2, TRIQK, VOPP1, SKA3, MRPL57, ZBED11, XPC,
LSM3, NAA35, MARCHF7, RPL10A, MTRNR2L8, STYXL1, TTC23, LRRC28, TAS1R1, NOL9, GPRIN1, HDAC3, OSTM1, IREB2, P2RX5, ZZZ3, RBM15, NCAPG, ALK, MAD1L1, TRAK1, PODXL2, RPS19, CRTC1, TAP1,
PSMB9, HSBP1, COQ9, CIAPIN1, SUPT5H, DRC4, CASD1, TMEM18, EIF5, TMED2, CCNC, SMG5, UHRF2, PUF60, CAND1, TRMT5, SLC38A6, ERGIC2, COASY, PIGH, DARS1, NCOA4, GAD2, RPS6, MOSMO,
NTPCR, ENOX1, NOP14, GRK4, COPB2, WDR73, NCDN, KIAA0319L, SLC68A1, SAP30, VSTM2L, VDAC3, RFC5, OTUD7A, SLC15A4, CEP350, ECHS1, SLC26A4, DBR1, NAA38, CYB5D1, ATF2, STRIP1, ZSWIM5, RCC1,
TMCO1, PSMD5, SNX1, EPC2, TFRC, MATR3, CCT8, SUGP1, MAU2, RPL17-C18orf32, RPL17, LOC730183, SRCAP, SLC44A5, SLC36A4, AKAP1, GMPPA, ABHD2, MMS22L, NOL11, CFAP70, HAUS7, ETFA, ZNF768, TRAPPC2,
OFD1, ZNF414, FAM135A, SPDL1, UBE2D3, TKT, EIF4A3, BANP, SMIM10L1, PRH1-TAS2R14, SEPTIN7, RARS1, TMEM229A, SLC38A12, NAT9, CUL3, PHF21B, MBTPS1, ZFP91, FSIP1, MPC2, JAK1, DCAF6, TLCD3B, PDRG1,
RPS28, NDUFA7, RABGAP1, PURA, SPRTN, EXOC8, DIRAS1, CEMIP, HERC1, TMTC1, RMDN2, FAM78B, NPTN, TMEM151B, WDR77, ATP5PB, ZNF346, DCTN2, EFHC1, DNTTIP2, RPL27A, SEC62, DNAJC27, ZKSCAN2, PXMP2,
POLE, GLCE, AHCTF1, SLC39A9, ERH, AKAP11, MED1, SIX6, NSUN3, DHFR2, PPIL3, NIF3L1, SNX5, MGME1, LPXN, THAP1, CMAS, POLDIP3, SPAG16, RNPC3, SEC22C, KIAA1191, GRIN2A, LAMP5, ATF7-NPFF,
ATF7, MRPS7, GGA3, MICOS10-NBL1, MICOS10, GALNT9, SRSF10, BBC3, IL10RB, ZWILCH, RPL4, SPAG9, GPATCH3, CHKA, CD2AP, EHD1, NANP, CDC20, NKTR, GET4, FAM76A, CNP, C6orf89, GABRB3, HSPA4,
ANKRD13C, JOSD2, SPINT3, RC3H2, DDHD2, DPYSL4, TTLL11, ZBTB10, KLHL7, GRWD1, VSTM2A, WDR6, TMEM245, RELCH, PIGN, UBR3, RGS7, ZNF326, GDI2, ADAT1, TGOLN2, MYEF2, OSER1, SKOR1, MAK16,
IKZF5, ACADSB, SLC7A14, MAD2L1, GRB2, PAXBP1, C1orf74, INTS13, FGFR1OP2, MAP3K7, ZNF655, GRM5, RICTOR, YOD1, DHX37, LSM8, TMEM183A, SLC12A2, CCDC77, CATSPERZ, SLC39A7, RXRB, WDR27, C6orf120, KIN,
ATP5F1C, PFKFB2, SLC25A4, RPL7A, MED22, CALCOCO2, GPR35, H1-4, KAZALD1, ASH2L, SHPRH, ADNP, INKA2, NRBF2, FRMD4A, DDX20, ZFC3H1, THAP2, LTV1, AGBL3, SAXO1, RRAGA, SMG7, ZNF850, LIN7C,
RPS15, HSPH1, PLOD2, SRP19, ONECUT2, POP7, DDX1, CCNT1, AGL, CDK5RAP1, NFYC, PSMB7, IFRD1, TAB3, SERPINA10, IMP3, FOXN4, EML2, SIPA1L1, KRT10, FASTKD2, RPS7, TADA3, ARPC4-TTLL3, ARPC4,
HASPIN, DNAAF8, ANKS3, ETF1, RPS2, GFI1B, ITGB3BP, EFCAB7, CSDE1, PRG3, ZYG11A, DNAJB4, GPBP1, HOXA3, COX7B, RBM26, SLC35B4, RAB33B, C5orf24, ZNF566, NDUFA5, USP54, NDUFA11, FUBP1, PHF12,
ATAD3A, MTFR1L, ATF4, AGO1, EMD, AURKAIP1, ZBTB2, TEDC2, NOP16, HIGD2A, TMEM271, RGPD2, RGPD1, VMAC, SMNDC1, POLR2B, ASPH, SEC63, CHUK, CDC42EP2, NAV2, TTC32, UNK, SLC25A28, GGNBP2,
TARDBP, EIF4A2, LAMB3, PDE2A, QTRT1, KCNMA1, IL17F, PPP1R42, ZNF317, ICMT, CLPTM1, FUS, VIPAS39, AHSA1, DYNLL2, PPM1G, RNF19B, USP39, NRIP1, SMARCD2, RPL26, RPS15A, RBPJ, RAMP2, BCAS3,
LSM14A, GPRC5A, SMARCA5, ABI1, ERICH6, CREG2, KBTBD6, COL1A2, ZNF219, MICU2, ZFP64, CYB561D1, ZNF286A, USP47, DIDO1, GID8, METTL16, SLC35B1, GORASP2, CLP1, SMC4, TNS2, IFT80, KLHL35, TMEM131L,
SCN1A, CCNJ, AGA, SRRT, VMP1, PTRH2, NELFA, CUL5, COQ2, KIF18B, TBC1D5, SBNO1, ANP32E, CCT5, MRTFB, ZCWPW2, AZI2, SOWAHC, SEPTIN10, LYSMD2, HMBOX1, POLR2E, TIMM44, EIF2S1, ATP6V1D,
YY1, INTS9, TZMP1, HSP90AA1, PLEKHH3, PSMB2, CNPY2, WDR20, PMF1-BGLAP, PMF1, BZW1, SSR4, IDH3G, THADA, CBLB, RPL23, DNAJA3, PRXL2B, SLC25A26, DZIP3, CIP2A, RMI1, HNRNPK, ZMYM3, OGA,
OR1I1, FKBPL, HERPUD2, MKLN1, FOXO3B, UPF3A, SDSL, PTPN1, NPM1, MFSD8, ABHD18, PIGW, MYO19, AFF4, DSE, MRPS18C, HELQ, CCNG1, TSPYL1, NANS, RBKS, BABAM2, NUDT2, KIF24, CHURC1-FNTB,
CHURC1, SENP7, RAB1B, TRIM4, LIPA, TNIP1, NUCLEOLIN, NRL, PHF5A, ACO2, RPS3A, KSR2, PPM1L, MRPS18B, HDAC6, OAS1, TCTN1, OAS3, ERLIN2, SETD5, DVL3, PCMTD1, LOC101927572, ALKBH6, ATPSCKMT,
GOT1, GABBR1, PDPR, MAGOHB, PENK, ADISSP, DCAF11, TRIM37, NAA60, SLX4IP, MTMR8, SMC1A, RIBC1, CRIP2, GTF2A1, H2AC19, H2AC18, HELLS, HNRNPD, PSMD2, PPP1R2, POU3F1, PDE12, PPP1R12A, RPL24,
NKRF, RPL23A, GGA1, CFAP299, SAMTOR, FDPS, NOA1, RIMS1, RAB28, SLU7, ANKRD54, HPCAL4, GPCPD1, ZNF614, CZIB, YIPF3, POLR1C, HSPA1L, HSPA1A, CAB39L, MEIG1, BTF3, RFC3, LIN37, USP53,
DMXL1, NMNAT1, LZIC, WRAP53, SLC25A33, FAM177A1, SMDT1, SUV39H1, SNRNP70, THAP7, MICU3, WASHC2C, LAP3, UBE2D2, FAM24A, BDH1, KPNA2, NPRL3, SRRD, HPS4, RAMAC, MAFF, MRPS14, ZSCAN29, TUBGCP4,
PARPBP, NUP37, WASHC4, CTNNA2, PRPF4, CDC26, ARHGAP35, HSPA12A, SLC1A4, ZDHHC6, VTI1A, EXOSC10, ENO4, ACCS, HSPA1B, RPLP1, CD320, LATS1, SNRPG, AP5Z1, HNRNPA3, RPS12, RETSAT, PIH1D1, NFATC3,
SREK1, ZNG1E, ZNF891, ZNF10, ABCC10, TAF5, INO80, RBM4B, ASCL4, SLC3A2, RGS17, OS9, POLR2H, LGI4, BEX2, RAD23A, CNNM2, NBPF11, ZNG1C, DPYSL2, BRSK2, ZNF197, RIC8B, HEXA, TUBB2A,
WASHC2A, ACVR1, REV3L, CDC25C, ANAPC5, MTHFD1, NBPF12, SMC5, RALBP1, SCNM1, LYSMD1, CREBZF, MICU1, TMEM127, CIAO1, FAM50B, GNE, GGH, FZD6, TRA2A, NPIPA8, NMRAL1, HMOX2, SNRPC, CCDC6
